Organism: Homo sapiens
Source: Harmonizome dataset Pathway Commons Protein-Protein Interactions
Set type: interacting protein
Association: protein-protein associations from low-throughput or high-throughput protein-protein interaction data
Measurement: association by data aggregation

Genes (1):
NRF1

Gene set: DISP2
dispatched homolog 2 (Drosophila). The pattern of cellular proliferation and differentiation that leads to normal development of embryonic structures often depends upon the localized production of secreted protein signals. Cells surrounding the source of a particular signal respond in a graded manner according to the effective concentration of the signal, and this response produces the pattern of cell types constituting the mature structure. A segment-polarity gene known as dispatched has been identified in Drosophila and its protein product is required for normal Hedgehog (Hh) signaling. This gene is one of two human homologs of Drosophila dispatched. [provided by RefSeq, Jul 2008] (NCBI Entrez Gene Database, 85455)
Link: http://www.ncbi.nlm.nih.gov/gene/85455
